# abnormal tail region

Organism: Xenopus laevis
Source: Xenbase phenotype annotations

Abnormality of tail region.

Genes whose perturbation gives this phenotype (1):
- otud3.L (OTU deubiquitinase 3 L homeolog): morpholino injection PMID:36503125

Identifier: XPO:0100296
Synonyms: abnormality of tail region
